GOBP_VITAMIN_K_METABOLIC_PROCESS
Mus musculus, MSigDB 2026.2.Mm, GO biological process

vitamin K metabolic process

Exact source: GO:0042373

Members (10):
Vkorc1l1, Ggcx, Nqo1, Cbr1b, Cyp4f15, Cbr1, Aifm2, Ubiad1, Vkorc1, Cbr3
